Transcription factor: DUXA (double homeobox A)
Species: Homo sapiens
Database: ChEA3 tissue library, muscle
Content: genes co-expressed with the factor in samples of this tissue

Co-expressed genes (300):
LEUTX, SSU72L5, KDM4E, SSU72L4, PRAMEF12, MBD3L3, RP11-432M8.11, PRAMEF1, RP11-321E2.6, RP11-432M8.13, RP11-432M8.9, PRAMEF14, TRIM51FP, PRAMEF11, TRIM53AP, RP11-60C6.6, FRG2EP, PRAMEF6, RP11-432M8.8, RP11-735A19.2, TRIM49B, SSU72L2, HNRNPCL1, PRAMEF10, TRIM51HP,
RPL7P35, ZSCAN5B, PRAMEF28P, RFPL4B, AC004870.5, PRAMEF20, RP11-60C6.5, TRIM48, MBD3L2, TRIM64B, TRIM51G, SNAI1P1, FRG2, TRIM53BP, TRIM51, RP11-56P9.11, RP11-432M8.17, PRELID3BP4, PRAMEF22, HNRNPCL2, TRIM53CP, ZNF217, CTC-512J14.5, PRAMEF5, ZSCAN5DP,
PRAMEF8, PRAMEF7, RP11-321E2.13, ZSCAN4, DPPA3, FRG2B, TRIM49D2, PRELID3BP6, RP11-63E5.1, FAM90A28P, PRAMEF15, ZNF280A, PRR23D1, AC073135.3, TRIM49D1, TRIM51BP, RP11-554D14.4, PRAMEF2, TRIM43B, RP11-321E2.10, NLRP4, PNP, RP11-432M8.2, RP11-60C6.8, ZNF705EP,
PRR23D2, ZSCAN5C, PRAMEF4, MBD3L5, TRIM51DP, RP11-366M4.19, PRAMEF18, CTB-25J19.1, KHDC1P1, RP11-707M1.9, SLC34A2, RP11-219H23.2, TRIM43, KLF18, HNRNPCL3, RP11-265D19.6, RP11-88I21.1, PRSS58, ZNF679, CCNA1, PRAMEF27, PRAMEF26, RP11-321E2.11, FRG2C, ALYREF,
PRAMEF33, RP11-366M4.8, FAM90A25P, FAM90A27P, RBBP6, ALPG, PRAMEF17, TRIM51CP, PRAMEF36P, RFPL2, RP11-107P7.1, NT5C1B, PRAMEF9, RP11-366M4.14, PRAMEF32P, NT5C1B-RDH14, RP11-123G9.1, KHDC1L, TPRX1, SIAH1, TRIM43CP, TRIM49C, TRIM64, RFPL1, PRAMEF35P,
TRIM49, PRAMEF30P, ZNF705A, B3GALNT2P1, DNTT, CTD-2325A15.3, NEUROG2, RP11-257K9.8, TPRX2, DBR1, NXF1, RP11-432M8.19, FAM90A23, TRIM64FP, TAF4B, FRG2FP, C1DP2, RFPL3S, AC084121.17, RFPL4A, PRAMEF25, CTC-360J11.5, KRT19P1, RP11-432M8.12, RP11-471N19.1,
ZNF296, SSU72L6, TRIM51EP, GTF2F1, TFIP11, C1DP3, RP11-313I2.7, KLF17, RP11-1217F2.22, DEFB119, RP11-440D17.5, RP11-72M10.5, STARP1, CT476828.11, CT476828.22, DUXB, UBTFL7, USP29, ATP5PBP7, PTP4A1, PRAMEF13, CTD-2132H18.5, FOXR1, CTC-360J11.6, RP11-738O11.9,
RP11-351I21.7, ATP5PBP3, RP11-440D17.1, ZNF735, RP11-506B6.7, AC073135.2, RP11-56P9.4, RFPL4AL1, CLEC17A, RP11-360K13.2, ODC1, RP11-321E2.5, FOXO1B, AL008723.1, C1DP4, PRELID3BP7, ZNF214, FAM90A2P, ZNF551, RP11-313I2.10, UBTFL5, FAM90A17, PRR20C, RP11-72M10.8, RP11-292I17.1,
ZNHIT6, ZNF705D, ZNF705G, ZIM3, SPTY2D1, BRDTP1, SRSF8, FAM90A10, UBTFL1, PRR20A, PRR20B, PRR20D, PRR20E, RBMXP4, RP11-432M8.16, CTR9, BECN2, USP17L7, SPMAP2, H1-6, PRAMEF31P, RP11-1236K1.8, ARC, UBTFL6, OR10H1,
PRAMEF34P, TRIM64EP, SPAG11A, RP11-72M10.7, OR2W6P, NFYA, AL031601.4, EOMES, RP11-357K9.2, PHB1P11, FAM90A15, INSM1, SPANXN3, RP11-432M8.20, CKBP1, RFPL3, RP11-404J24.1, CTC-287O8.1, USP17L8, RP11-554D14.5, RP11-432M8.3, MAP2K4P1, CTB-14A14.2, BHLHE22, RP11-10F11.3,
RP11-1195F20.7, AC079395.1, RP11-435F17.3, ALG1L15P, AP000648.3, KRT8P50, KLHL15, RP11-321E2.2, RP11-72M10.2, FAM90A13, CCR8, RP11-440D17.2, FBXO33, DUSP21, TRIM36, TRIM64DP, SIRT1, FAHD2P1, OR2B6, HMGB3P23, FAM218A, PSPN, OXSR1, EEF1A1P36, SLC10A4,
UTS2, RP11-369J21.11, UBTFL3, UBTFL2, YTHDC1, RP13-177J6.4, SRRT, DDIAS, AC009237.4, AC018892.8, CH17-223I5.1, RPS17P11, RP11-456P18.2, MED26, OR4A16, SETP21, WDR47, AVPI1, PIGHP1, SSU72P6, RP11-358N4.6, CDKN2AIP, RP11-163O19.16, ZNF705B, EXOSC10
